Leukomalacia, Periventricular
Homo sapiens, Enrichr library DisGeNET

Set type: genes associated with a disease
Resource: https://www.disgenet.org

Genes (20):
IL18, IL2, IL6, VEGFA, ARID1A, MBP, SOD2, MYT1, RPS6KC1, SOD3, CDKN2A, PC, EPO, SLC1A2, AARS2, ARHGAP31, TNF, MCM2, MCOLN1, CRP
